Organism: Homo sapiens
Source: miEAA, GO Annotations indirect mature

microRNAs (1):
- hsa-miR-34a-5p

microRNA set: regulation of plasma membrane bounded cell projection organization (GO:0120035)
